Organism: Homo sapiens
Source: miEAA, GO Annotations indirect mature

microRNAs (19):
hsa-miR-1471 hsa-miR-548t-5p hsa-miR-297 hsa-miR-6882-3p hsa-miR-1292-3p hsa-miR-567 hsa-miR-1913 hsa-miR-4781-3p hsa-miR-6818-5p hsa-miR-324-3p hsa-miR-223-5p hsa-miR-6867-5p hsa-miR-335-5p hsa-miR-548az-5p hsa-miR-147a hsa-miR-595 hsa-miR-4313 hsa-miR-6887-3p hsa-miR-7108-3p

microRNA set: regulation of nodal signaling pathway involved in determination of lateral mesoderm left/right asymmetry (GO:1900175)
